Organism: Homo sapiens
Source: miEAA, NPInter mature

microRNAs (30):
hsa-miR-3191-3p, hsa-miR-19a-3p, hsa-miR-595, hsa-miR-509-3p, hsa-miR-369-3p, hsa-miR-1301-3p, hsa-miR-1184, hsa-miR-639, hsa-miR-92b-3p, hsa-miR-28-3p, hsa-miR-149-3p, hsa-miR-509-3-5p, hsa-miR-615-3p, hsa-miR-22-3p, hsa-miR-218-2-3p, hsa-miR-769-3p, hsa-miR-3064-3p, hsa-miR-655-3p, hsa-miR-193b-3p, hsa-miR-1321, hsa-miR-26b-3p, hsa-miR-518a-3p, hsa-miR-26a-2-3p, hsa-miR-1297, hsa-miR-3154,
hsa-miR-527, hsa-miR-648, hsa-miR-19b-1-5p, hsa-miR-6504-3p, hsa-miR-3192-5p

microRNA set: IMPDH1
